Organism: Mus musculus
Source: miEAA, miRTarBase mature

microRNAs (13):
mmu-miR-199a-5p, mmu-miR-297b-3p, mmu-miR-380-3p, mmu-miR-466a-3p, mmu-miR-466d-3p, mmu-miR-466d-5p, mmu-miR-466e-3p, mmu-miR-466i-5p, mmu-miR-466k, mmu-miR-466l-5p, mmu-miR-466n-3p, mmu-miR-467g, mmu-miR-669m-3p

microRNA set: Adgra1
